nuclear RNA surveillance
Xenopus laevis, Gene Ontology annotations

A process that identifies and degrades defective or aberrant RNAs within the nucleus.

Identifier: GO:0071027
Synonyms: nuclear aberrant RNA catabolic process; nuclear RNA quality control
Parent terms: is a RNA surveillance
Child terms with annotated genes: nuclear mRNA surveillance (1); RNA polymerase II transcription initiation surveillance (9)
Aspect: biological process
Evidence codes: IEA electronic annotation; ISS sequence or structural similarity

Genes annotated directly (2):
- wdr82.L (WD repeat domain 82 L homeolog): acts upstream of or within, ISS; IEA
- wdr82.S (WD repeat domain 82 S homeolog): acts upstream of or within, ISS; IEA

Further genes annotated to more specific terms (10):
- dxo.L (decapping exoribonuclease L homeolog)
- ints12.L (integrator complex subunit 12 L homeolog)
- ints12.S (integrator complex subunit 12 S homeolog)
- ints13.S (integrator complex subunit 13 S homeolog)
- ints4.L (integrator complex subunit 4 L homeolog)
- ints6.L (integrator complex subunit 6 L homeolog)
- ints6.S (integrator complex subunit 6 S homeolog)
- ints6l.L (integrator complex subunit 6 like L homeolog)
- ints8.S (integrator complex subunit 8 S homeolog)
- ints9.S (integrator complex subunit 9 S homeolog)
